Organism: Mus musculus
Source: Gene Ontology annotations
Aspect: biological process
Further genes annotated only to more specific terms: 451
Evidence codes: IBA biological aspect of ancestor; IDA direct assay; IEA electronic annotation; IMP mutant phenotype; ISO sequence orthology; ISS sequence or structural similarity

Genes annotated directly (10):
- Cnnm4 (cyclin M4): involved in, IEA; ISO
- Cox11 (cytochrome c oxidase assembly protein 11, copper chaperone): involved in, IEA; ISO
- Minpp1 (multiple inositol polyphosphate histidine phosphatase 1): acts upstream of, IMP PMID:33257696; ISS; ISO
- Mt2 (metallothionein 2): involved in, IEA
- Slc4a11 (solute carrier family 4, sodium bicarbonate transporter-like, member 11): involved in, IEA; ISO
- Fxn (frataxin): involved in, IEA
- Mt4 (metallothionein 4): acts upstream of or within, IDA PMID:15033980 | involved in, IEA
- Cln3 (CLN3 lysosomal/endosomal transmembrane protein, battenin): involved in, IEA
- Mt3 (metallothionein 3): acts upstream of or within, IDA PMID:12130647 | involved in, IEA
- Mt1 (metallothionein 1): acts upstream of or within, IDA PMID:12130647; IDA PMID:15033980 | involved in, IEA

Genes annotated directly: involved in, IBA (7):
- Slc39a8 (solute carrier family 39 (metal ion transporter), member 8)
- Slc39a10 (solute carrier family 39 (zinc transporter), member 10)
- Slc39a14 (solute carrier family 39 (zinc transporter), member 14)
- Slc39a5 (solute carrier family 39 (metal ion transporter), member 5)
- Slc39a12 (solute carrier family 39 (zinc transporter), member 12)
- Slc39a6 (solute carrier family 39 (metal ion transporter), member 6)
- Slc39a4 (solute carrier family 39 (zinc transporter), member 4)

GO term: intracellular monoatomic cation homeostasis
A homeostatic process involved in the maintenance of a steady state level of monoatomic cations within a cell. Monatomic cations (also called simple cations) are cations consisting of exactly one atom.
Identifier: GO:0030003
Synonyms: cellular monoatomic cation homeostasis
Parent terms: is a intracellular monoatomic ion homeostasis; is a monoatomic cation homeostasis
Child terms with annotated genes: intracellular calcium ion homeostasis (234); intracellular copper ion homeostasis (19); intracellular iron ion homeostasis (80); intracellular zinc ion homeostasis (32); intracellular sodium ion homeostasis (28); intracellular magnesium ion homeostasis (6); intracellular potassium ion homeostasis (19); intracellular manganese ion homeostasis (5); regulation of intracellular pH (89)
